purine-containing compound catabolic process
Xenopus tropicalis, Gene Ontology annotations

The chemical reactions and pathways resulting in the breakdown of a purine-containing compound, i.e. any compound that contains purine or a formal derivative thereof.

Identifier: GO:0072523
Synonyms: purine and derivative catabolic process; purine-containing compound breakdown; purine-containing compound catabolism; purine-containing compound degradation
Parent terms: is a catabolic process; is a purine-containing compound metabolic process
Child terms with annotated genes: purine nucleobase catabolic process (5); purine nucleoside catabolic process (5); purine nucleotide catabolic process (45); coenzyme A catabolic process (2); urate catabolic process (2); fatty-acyl-CoA catabolic process (2); malonyl-CoA catabolic process (1)
Aspect: biological process
Evidence codes: IEA electronic annotation

Genes annotated directly (1):
- uox (urate oxidase): acts upstream of or within, IEA

Further genes annotated to more specific terms (60):
ada, ada.2, ada2, aldoa, aldob, aldoc, bpgm, eno1, eno3, eno4, fitm2, gapdh, gck, gda, gpi, hint1, hk1, hk3, hkdc1, hkdc1l, LOC100492955, LOC100493823, LOC100498039, LOC101730829, LOC116407927,
mapda, mlycd, mmut, mpp2, nt5c2, nt5dc4, nt5e, nudt12, nudt15, nudt17, nudt4, nudt8, pde2a, pde4a, pde4b, pde4c, pde4d, pde8a, pde8b, pde9a, pde9al, pfkm, pfkp, pgam1, pgam2,
pgk1, pklr, pkm, pnp, samhd1, sarm1, tpi1, urad, XB5950266, xdh
